Disease: Borjeson-Forssman-Lehmann syndrome
Species: Homo sapiens
Database: Rat Genome Database disease ontology annotations
Description: An X-linked disease that is characterized by intellectual disability, truncal obesity, seizures, hypogonadism, developmental delay, distinctive facial features, tapered fingers and short toes and has material basis in X-linked recessive inheritance of mutations in the PHF6 gene.
Identifier: DOID:0050681
Synonyms: BFLS; BORJ; Borjeson syndrome; intellectual deficiency-epilepsy-endocrine disorders syndrome; mental deficiency, epilepsy and endocrine disorders; mental retardation, epilepsy, and endocrine disorder
Parent terms: is a syndromic X-linked intellectual disability; is a X-linked recessive disease; is a epilepsy; is a hypogonadism; is a syndrome; is a Growth Disorders; is a obesity
Evidence codes: EXP inferred from experiment; IAGP association of genotype and phenotype; ISS sequence or structural similarity

Genes annotated directly (1):
- PHF6 (PHD finger protein 6): EXP from CTD; IAGP from ClinVar; IAGP from OMIM; 7 more
